Organism: Homo sapiens
Source: Harmonizome dataset Pathway Commons Protein-Protein Interactions
Set type: interacting protein
Association: protein-protein associations from low-throughput or high-throughput protein-protein interaction data
Measurement: association by data aggregation

Genes (7):
- SFN (stratifin)
- YWHAB (tyrosine 3-monooxygenase/tryptophan 5-monooxygenase activation protein beta)
- YWHAE (tyrosine 3-monooxygenase/tryptophan 5-monooxygenase activation protein epsilon)
- YWHAG (tyrosine 3-monooxygenase/tryptophan 5-monooxygenase activation protein gamma)
- YWHAH (tyrosine 3-monooxygenase/tryptophan 5-monooxygenase activation protein eta)
- YWHAQ (tyrosine 3-monooxygenase/tryptophan 5-monooxygenase activation protein theta)
- YWHAZ (tyrosine 3-monooxygenase/tryptophan 5-monooxygenase activation protein zeta)

Set: KCNK15
potassium channel, two pore domain subfamily K, member 15. This gene encodes one of the members of the superfamily of potassium channel proteins containing two pore-forming P domains. The product of this gene has not been shown to be a functional channel, however, it may require other non-pore-forming proteins for activity. [provided by RefSeq, Jul 2008] (NCBI Entrez Gene Database, 60598)
Link: http://www.ncbi.nlm.nih.gov/gene/60598
